# ZNF483 (zinc finger protein 483)

Organism: Homo sapiens
Source: ChEA3 tissue library, muscle
Content: genes co-expressed with the factor in samples of this tissue

Co-expressed genes (300):
ZNF506, RPS6KA5, ZNF347, ZNF665, ZNF891, ZNF430, NANOG, C2orf81, CATSPER2, CNKSR3, ZNF674, UGT1A1, MRPS17P1, AP3B2, SPN, CSPG4P12, LRRC57, ZNF26, SGK3, SHPRH, ZNF382, HINFP, ZNF713, ZNF429, SMAD2,
LRRC74B, SLC35E3, ZNF440, CAPS, TSPAN10, TSLIG3C, AGO3, GPALPP1, NPFFR1, PLPP2, CYP4F8, ZNF791, SCART1, RP11-111M22.2, ZBTB8B, CA5A, SPIB, SEC14L6, FAM227A, METTL8, RP11-124L9.2, CTCFL, C2orf92, ZNF101, GK5,
HYKK, SPIRE2, ZNF445, CFAP221, KIR3DX1, DISP2, ZNF8, HELB, KCNMB1, PPP5D1P, PEX26, ZNF675, MBD5, RP5-1000K24.2, FRRS1L, ZNF562, NWD1, MORN3, SLFN12L, ZNF793, LINC02898, LY9, SSTR2, FAM221A, NOPCHAP1,
GABPB2, ZNF70, SLC27A5, POU5F2, CFAP74, SACK1F, GPR82, MTO1, CCDC30, ANKS4B, RP11-586D19.1, HCAR1, ZFP14, ZNF493, ZNF225, MCF2L2, MAGI2, ZNF383, PDE6A, SFXN2, ZNF431, ZC3H12D, BCAS4, SCLY, SSBP2,
RP11-307A17.2, KIF6, WHAMMP3, VPS13B, SH2D3A, RP5-1063M23.3, ZNF527, GTF2IP7, RPAP2, TYW5, PDE12, CHST12, CCR4, CRYBB2P1, MYCBPAP, C12orf76, SPATA6L, ALPK1, ZNF200, AC073333.1, ZNF37A, ANKLE1, TSEN2, TMEM192, POC1B,
ZNF208, PKD1L2, ITK, TRAPPC2, ZNF549, IKZF3, RP11-226E21.4, PAAF1, ACBD7, RP11-47I22.4, RP11-9J18.1, CCDC144BP, ERVW-1, HTRA4, TRIM73, ZBTB25, AC156455.2, HAMP, ATXN3, CTB-134H23.3, ZKSCAN3, ATP9B, RP11-386I23.1, TMEM236, LCN15,
ZNF264, RP11-484L7.2, EFCAB12, ZNF37BP, SFT2D2, MPLKIP, CATSPERG, ZNF557, SPP2, TCF23, C4BPB, ZNF519, CASP10, MACROD2, PTPN7, CFAP97D1, AL136097.1, GFI1B, ZNF426, CDKL5, CTD-2554C21.2, ST8SIA1, CLN5, TIGD1, LCLAT1,
CLEC2D, RILPL2, CLN3, STRC, NLRP12, DNAAF1, SHC4, SCAI, ZDHHC15, FMO5, RP11-169L17.3, ZBTB8A, SZT2, CDC20B, HSD17B2, GOLGA2P5, IL12RB1, CYP1A2, ADAMTSL3, OLA1P3, NOX5, ACSBG1, NCMAP, SNX29P2, CRX,
ZNF660, SLC14A2, OR7D2, GALR1, NEK5, NIBAN3, CEP43, F2RL3, MYO15A, PLEKHD1, AC073065.3, RASEF, PIGL, EYS, GLB1L3, RP11-646I6.3, PLEKHA1, FBXL20, KLRK1, RAD51D, MEIOC, CA5B, FBXO27, INTU, VWA5B1,
ZNF470, HLA-DQA1, RP11-455G16.1, GSTO2, REL, EPPIN, ZNF546, KRABD5, FSIP2, KLF8, ADGRF1, SANBR, CYB5R5, C15orf40, YWHAQP5, ATG10, MTRFR, TMC2, CCDC125, LAIR1, FRK, ARHGAP15, LRCH3, RP11-526A4.1, CTC-281F24.3,
DNM1P51, DDHD1, CYP3A5, MOGAT3, ADH4, RP11-551L14.4, GPR155, KLRD1, ADAM32, ZNF100, XKR4, DLEU1, ZNF169, TCAF2, RBM28, SLC28A2, ZNF780A, ZNF490, FAM228B, KIAA1328, ZNF788P, FAM241A, TAF8, TPH2, AC008072.1,
SLC25A16, WDR17, ZNF766, GYG2P1, SAG, PRDM5, USP49, C2CD3, CFAP69, ARL17B, SYT15, RP11-286N22.8, SLC4A5, WDPCP, C12orf60, USP8, RP11-10O17.1, LAT2, ZNF765, ZNF814, KYNU, CCL22, TTC34, B4GALNT2, GFOD2
